# PMC9589005-mmc2.xlsx-DP DN 9-Unnamed 0

Organism: Homo sapiens
Source: Enrichr library Rummagene signatures
Set type: gene sets mined from supplementary tables of open-access papers
Resource: https://rummagene.com/

Labelled down (28):
- CCL20 (C-C motif chemokine ligand 20)
- SRGN (serglycin)
- FABP5P3 (fatty acid binding protein 5 pseudogene 3)
- DUSP16 (dual specificity phosphatase 16)
- RPS26P11 (ribosomal protein S26 pseudogene 11)
- JUN (Jun proto-oncogene, AP-1 transcription factor subunit)
- MT-ND4 (mitochondrially encoded NADH dehydrogenase 4)
- FOSB (FosB proto-oncogene, AP-1 transcription factor subunit)
- GPR183 (G protein-coupled receptor 183)
- MAF (MAF bZIP transcription factor)
- TBC1D4 (TBC1 domain family member 4)
- TIGIT (T cell immunoreceptor with Ig and ITIM domains)
- ITGB1 (integrin subunit beta 1)
- DUSP1 (dual specificity phosphatase 1)
- KLRG1 (killer cell lectin like receptor G1)
- FOS (Fos proto-oncogene, AP-1 transcription factor subunit)
- KLRB1 (killer cell lectin like receptor B1)
- CD2 (CD2 molecule)
- DYNLL1 (dynein light chain LC8-type 1)
- LGALS3 (galectin 3)
- HSPE1 (heat shock protein family E (Hsp10) member 1)
- RPS26 (ribosomal protein S26)
- GLRX (glutaredoxin)
- HSP90AA4P (heat shock protein 90 alpha family class A member 4, pseudogene)
- PBXIP1 (PBX homeobox interacting protein 1)
- NMB (neuromedin B)
- FABP5 (fatty acid binding protein 5)
- HSP90AA1 (heat shock protein 90 alpha family class A member 1)

Study: PMC9589005
